Organism: Homo sapiens
Source: Harmonizome dataset PFOCR Pathway Figure Associations 2023
Set type: pathway

Genes (15):
ANKRD6, CELSR1, CTHRC1, DVL1, DVL2, DVL3, PTK7, SFRP1, SFRP2, SFRP5, SMURF1, SMURF2, VANGL1, VANGL2, WNT5A

Gene set: PMC2758708__F2
Diagrammatic representation of non-canonical Wnt signalling in a mammalian cell (Pathway Figure Optical Character Recognition, )
Study: PMC2758708
Link: https://pfocr.wikipathways.org/figures/PMC2758708__F2.html
